# CSK (C-terminal Src kinase)

Organism: Homo sapiens
Source: KEA3, PhosphoNetworks.rawKSI library
Content: substrates found on protein microarrays (PhosphoNetworks)

Substrates (33):
- ABI2 (abl interactor 2)
- CAMKK1 (calcium/calmodulin dependent protein kinase kinase 1)
- CARHSP1 (calcium regulated heat stable protein 1)
- CHEK1 (checkpoint kinase 1)
- CHIC2 (cysteine rich hydrophobic domain 2)
- CSDE1 (cold shock domain containing E1)
- CSRP3 (cysteine and glycine rich protein 3)
- CTTN (cortactin)
- ETS1 (ETS proto-oncogene 1, transcription factor)
- FGR (FGR proto-oncogene, Src family tyrosine kinase)
- GNA12 (G protein subunit alpha 12)
- HES1 (hes family bHLH transcription factor 1)
- MAX (MYC associated transcriptional regulator X)
- MDM4 (MDM4 regulator of p53)
- MORF4L1 (mortality factor 4 like 1)
- MTA1 (metastasis associated 1)
- PCNP (PEST proteolytic signal containing nuclear protein)
- PDS5A (PDS5 cohesin associated factor A)
- PINX1 (PIN2 (TERF1) interacting telomerase inhibitor 1)
- PPP2R1B (protein phosphatase 2 scaffold subunit Abeta)
- PRKACA (protein kinase cAMP-activated catalytic subunit alpha)
- PRPF8 (pre-mRNA processing factor 8)
- RIPK3 (receptor interacting serine/threonine kinase 3)
- RPA1 (replication protein A1)
- RPA2 (replication protein A2)
- SMARCAD1 (SNF2 related chromatin remodeling ATPase with DExD box 1)
- SMUG1 (single-strand-selective monofunctional uracil-DNA glycosylase 1)
- SSBP3 (single stranded DNA binding protein 3)
- SSX4 (SSX family member 4)
- UPK3A (uroplakin 3A)
- UTP18 (UTP18 small subunit processome component)
- ZDHHC11 (zDHHC palmitoyltransferase 11)
- ZNF671 (zinc finger protein 671)
